Organism: Aspergillus nidulans FGSC A4
Source: Gene Ontology annotations
Aspect: cellular component
Evidence codes: IBA biological aspect of ancestor; IEA electronic annotation

Genes annotated directly (2):
- ANIA_08817 (putative clock controled protein (Ccg-8)): is active in, IBA
- sts1: colocalizes with, IBA

Genes annotated directly: located in, IEA (15):
ANIA_10160, noc4, ANIA_00802, ANIA_04417, dbp5, ANIA_04499, ANIA_01771, npl4, ANIA_01190, ANIA_06738, ANIA_07182, ANIA_09109, ANIA_05736, ANIA_01334, vac8

Further genes annotated to more specific terms (5):
ANIA_11123 ANIA_05735 ANIA_04992 ANIA_00162 ANIA_03910

GO term: nuclear membrane
Either of the lipid bilayers that surround the nucleus and form the nuclear envelope; excludes the intermembrane space.
Identifier: GO:0031965
Parent terms: is a organelle membrane; part of nuclear envelope
Child terms with annotated genes: nuclear inner membrane (4); nuclear outer membrane (2)
